Organism: Homo sapiens
Source: Harmonizome dataset GO Molecular Function Annotations 2025
Set type: molecular function
Association: gene-molecular function associations from curated gene annotations
Measurement: association by literature curation

Genes (7):
- DNA2 (DNA replication helicase/nuclease 2)
- EXO1 (exonuclease 1)
- FAN1 (FANCD2 and FANCI associated nuclease 1)
- FEN1 (flap structure-specific endonuclease 1)
- GEN1 (GEN1 structure-specific endonuclease)
- MUS81 (MUS81 structure-specific endonuclease subunit)
- SLX1A (structure-specific endonuclease subunit SLX1A)

Gene list: flap endonuclease activity
Catalysis of the cleavage of a flap structure in DNA, but not other DNA structures; processes the ends of Okazaki fragments in lagging strand DNA synthesis. (Gene Ontology, GO_0048256)
Link: http://amigo.geneontology.org/amigo/term/GO:0048256
